Disease: complex cortical dysplasia with other brain malformations 10
Species: Mus musculus
Database: Alliance of Genome Resources disease annotations
Description: A complex cortical dysplasia with other brain malformations characterized by severely impaired global development associated with abnormalities on brain imaging, including lissencephaly, cortical dysplasia, subcortical heterotopia, and paucity of white matter that has material basis in homozygous or compound heterozygous mutation in the APC2 gene on chromosome 19p13.
Identifier: DOID:0061143
Synonyms: CDCBM10
Parent terms: is a autosomal recessive disease; is a complex cortical dysplasia with other brain malformations
Evidence codes: IEA electronic annotation

Associated genes (1):
- Apc2 (APC regulator of WNT signaling pathway 2): implicated via orthology, IEA based on APC2 (Hsa)
